# cytosine transmembrane transporter activity

Organism: Pseudomonas aeruginosa PAO1
Source: Gene Ontology annotations
Aspect: molecular function
Evidence codes: IBA biological aspect of ancestor; IEA electronic annotation

Enables the transfer of cytosine, 4-amino-2-hydroxypyrimidine from one side of a membrane to the other.

Genes annotated directly (1):
- codB (cytosine permease): enables, IEA; IBA

Identifier: GO:0015209
Parent terms: is a pyrimidine nucleobase transmembrane transporter activity
